Set: negative regulation of calcium ion transmembrane transporter activity
Species: Homo sapiens
Database: Harmonizome dataset GO Biological Process Annotations
Description: Any process that stops, prevents or reduces the frequency, rate or extent of calcium ion transmembrane transporter activity. (Gene Ontology, GO_1901020)
Link: http://amigo.geneontology.org/amigo/term/GO:1901020
Set type: biological process
Association: gene-biological process associations from curated gene annotations
Measurement: association by literature curation

Genes (19):
- ADRA2A (adrenoceptor alpha 2A)
- ATP1A2 (ATPase Na+/K+ transporting subunit alpha 2)
- CABP1 (calcium binding protein 1)
- CASQ2 (calsequestrin 2)
- CLIC2 (CLIC family member 2)
- CRHR1 (corticotropin releasing hormone receptor 1)
- DRD2 (dopamine receptor D2)
- DRD4 (dopamine receptor D4)
- FKBP1A (FKBP prolyl isomerase 1A)
- FKBP1B (FKBP prolyl isomerase 1B)
- GNB5 (G protein subunit beta 5)
- GSTM2 (glutathione S-transferase mu 2)
- GSTO1 (glutathione S-transferase omega 1)
- PKD2 (polycystin 2, transient receptor potential cation channel)
- PLN (phospholamban)
- SLN (sarcolipin)
- SRI (sorcin)
- TLR9 (toll like receptor 9)
- TRDN (triadin)
